Gene set: Osteochondroma
Species: Homo sapiens
Database: Enrichr library Rare Diseases GeneRIF ARCHS4 Predictions
Set type: genes associated with a disease
Resource: https://www.ncbi.nlm.nih.gov/gene/about-generif

Genes (200):
ABL1, ACTN1, ACTN4, ADAM9, ADAMTS12, ADAMTS2, ADAMTS7, ADGRA2, ADGRL2, AFAP1, AJUBA, AMOTL1, ANGPTL2, ANKRD52, ANTXR1, APLP2, APP, ARHGAP35, ARHGEF17, ATP2B4, ATRN, BCAR1, BMP1, CALD1, CALU,
CAVIN1, CCN2, CCND1, CD151, CD248, CD276, CDC42BPB, CDC42EP1, CDH11, CEMIP2, CHPF, CHPF2, CHST3, CKAP4, CLIC4, CLMP, CNOT12, COL12A1, COL16A1, COL18A1, COL1A1, COL1A2, COL3A1, COL4A2, COL4A5,
COL5A1, COL5A2, COL6A1, COL6A2, COL6A3, CRIM1, CRTAP, CTNNA1, CTNND1, DAB2IP, DAG1, DAPK3, DBN1, DDR2, DOCK1, ECE1, EFEMP2, EHD2, EMILIN1, EPB41L2, EPHB4, ERF, EVC, EXT1, FAM168B,
FBN1, FERMT2, FGFR1, FKBP10, FKBP9, FLNA, FN1, FRMD6, FSCN1, FSTL1, GALNT2, GANAB, GAS6, GNB1, GNG12, GPC1, GPR107, GPR176, GTF3C1, HDLBP, HEG1, HTRA1, IGFBP4, IRS1, ITGB1,
ITGB5, JCAD, KIRREL1, LAMB1, LAMB2, LAMC1, LASP1, LLGL1, LMNB2, LOX, LOXL1, LOXL2, LRP1, LTBP1, LTBP2, LZTS2, MAP4, MARVELD1, MEGF8, MFGE8, MMP14, MMP2, MPRIP, MRC2, MXRA8,
MYH9, MYL9, MYO1B, MYO1C, MYOF, NACC1, NDST1, NFATC4, NFE2L1, NIBAN2, NID1, NID2, NOMO1, NOTCH2, OSMR, PARVA, PCOLCE, PDGFRB, PDLIM7, PLCG1, PLOD1, PLXNA1, PLXNB2, POFUT2, PRRX1,
PTK7, PTPRK, PTPRS, PXDC1, PXDN, RAB11FIP5, RAD23B, RAI14, RCN1, RCN3, RRBP1, SASH1, SCARF2, SEC61A1, SELENON, SEPTIN10, SEPTIN2, SERPINH1, SH3BP4, SH3PXD2A, SH3PXD2B, SHC1, SKI, SLC12A4, SLC38A2,
SLC39A7, SNX33, SPARC, SPTBN1, SURF4, SYDE1, TAGLN, TAOK2, TEAD1, TEAD2, TEAD3, TIMP2, TM9SF3, TPM4, TRAM2, TRIO, TSPAN9, TTYH3, UBFD1, VASN, VCL, WWC2, YAP1, ZC3H7B, ZDHHC5
